Organism: Mus musculus
Source: MSigDB 2026.2.Mm, GO biological process

Members (462):
A1cf, Aacs, Abat, Abca1, Abca12, Abcc8, Abcg1, Acsl4, Acvr1c, Acvr2b, Adam9, Adcy5, Adcy8, Adcyap1, Adig, Adora2a, Adra2a, Adtrp, Afm, Agt, Agtr1a, Ahi1, Akap5, Aldoa, Alox5,
Ang, Ang2, Ang4, Ang5, Ang6, Ankrd1, Anxa1, Anxa5, Ap1b1, Ap1g1, Ap1m2, Ap1s1, Apbb1, Apbb3, Apoe, Arf1, Arf6, Arfgap3, Arfip1, Arrb1, Atg7, Atp13a2, B3glct, Bad, Baiap3,
Becn1, Bglap2, Birc5, Blk, Bloc1s3, Bloc1s6, Bmal1, Brsk2, Bsg, C1qtnf12, C1qtnf3, C1qtnf5, C2cd2l, Cacna1c, Cacna1d, Cacna1e, Cacna2d1, Cacng4, Camk2n1, Camp, Capn10, Caps2, Cartpt, Cask, Casp1,
Casr, Cavin1, Cbln1, Cbln4, Ccdc186, Cck, Cckar, Ccl5, Ccn3, Cd200, Cd2ap, Cd38, Cdk16, Cela2a, Cga, Chga, Clock, Clstn3, Cnr1, Comp, Comt, Cpe, Cplx1, Cplx3, Cpt1a,
Crh, Crhr2, Crlf1, Cyb5r4, Cyp51, Dgat1, Dnajc1, Dnm1l, Doc2b, Dph3, Drd2, Drd3, Drd4, Dynll1, Ednrb, Efna5, Egfr, Eipr1, Ensa, Eny2, Ep300, Epha5, Erp29, Exph5, F2r,
F2rl1, Fabp1, Fam3a, Fam3b, Fam3d, Ffar1, Fga, Fgb, Fgg, Filip1l, Fkbp1b, Foxa2, Foxo1, Frmd4a, Fshb, Fshr, Fto, G6pc2, Gcg, Gck, Gdpd2, Ghrl, Ghsr, Gip, Gipr,
Gja1, Gja5, Glp1r, Glrx, Glud1, Glul, Gnao1, Gnas, Gnaz, Gnptab, Golph3, Golph3l, Gper1, Gpld1, Gpr119, Gpr27, Gpr39, Gpr68, Gprc6a, Gsdmd, Gusb, Hadh, Hcar2, Hcfc1, Hdac1,
Hif1a, Hmga1, Hmgcr, Hmgn3, Hnf1a, Hnf1b, Hnf4a, Hps1, Hps6, Htt, Idh2, Idua, Ier3ip1, Ifnb1, Ifng, Igf1, Il12a, Il12b, Il13, Il1a, Il1b, Il1rn, Il6, Ildr2, Inhbb,
Ins1, Ins2, Irs1, Irs2, Isl1, Jagn1, Jak2, Kcnb1, Kcnj11, Kcnj6, Kcnj8, Kcnk16, Kcnn4, Kcnq1, Kif5b, Klf7, Krt20, Lep, Lepr, Lmf1, Lrp1, Lrp5, Lrrc32, Lrrc8a, Ltbp1,
Lyst, M6pr, Madd, Mafa, Map4k4, Mc4r, Mcu, Mia2, Mia3, Midn, Mir130a, Mir200a, Mir410, Mlxipl, Mmp13, Mon1a, Mpc2, Mrgpre, Mtnr1a, Mtnr1b, Mttp, Mup1, Mup11, Mup2, Mup3,
Mup4, Mup5, Myh10, Myh9, Myo18a, Myo5a, Myom1, Myrip, Myt1, Nadk, Nagpa, Ncoa6, Ndufaf2, Negr1, Nek7, Neo1, Neurod1, Nfkbiz, Nkx6-1, Nlgn2, Nlrp3, Nlrp6, Nmu, Nmur1, Nnat,
Nos1, Nos2, Npff, Nr0b2, Nr1d1, Nr1h2, Nr1h3, Nr1h4, Nrxn1, Oga, Olfm2, Oprm1, Or51e2, Osbp, Oxct1, P2rx7, P3h1, Pafah1b1, Pard6a, Park7, Pck2, Pclo, Pcsk1, Pde1c, Pde3b,
Pde4c, Pde8b, Pdx1, Per2, Pfkfb1, Pfkfb2, Pfkl, Pfkm, Pick1, Pikfyve, Pim3, Piwil4, Pla2g6, Plek, Pofut3, Pofut4, Porcn, Ppard, Pparg, Ppia, Ppid, Ppp3ca, Ppp3cb, Prf1, Prkaca,
Prkce, Prkcq, Prkn, Psap, Psmd9, Ptger3, Ptger4, Ptpmt1, Ptpn11, Ptpn23, Ptprn, Ptprn2, Rab11b, Rab11fip1, Rab11fip2, Rab11fip3, Rab11fip5, Rab27a, Rab34, Rab3a, Rac1, Raf1, Rap1gds1, Rapgef4, Rbm4,
Rbp4, Rcn3, Rest, Rfx3, Rfx6, Rhbdd3, Rhbdf1, Rhbdf2, Rims2, Rph3al, Rptor, Rsad2, Sco1, Sec24a, Sel1l, Selenot, Sergef, Serp1, Sidt2, Siglech, Sirt1, Sirt3, Sirt4, Sirt6, Slc12a2,
Slc16a1, Slc18a2, Slc25a12, Slc25a22, Slc2a2, Slc30a8, Slc4a8, Slc8b1, Slc9b2, Smad2, Snap25, Snapin, Sncg, Snord32a, Snord33, Snord34, Snord35a, Snx19, Sox4, Srcin1, Srebf1, Sri, Srrm3, Sstr5, Steap3,
Stx1a, Stx4a, Stxbp3, Stxbp4, Stxbp5l, Sucnr1, Svbp, Sybu, Syt13, Syt4, Syt7, Syt9, Sytl4, Tacr2, Tango2, Tango6, Tardbp, Tbc1d1, Tcf7l2, Tcirg1, Tfap2b, Tgfb1, Tgfb2, Tgfb3, Tgs1,
Tiam1, Tlr2, Tlr4, Tm7sf3, Tmed10, Tmed2, Tmem132a, Tmem167, Tmem181a, Tmem258, Tnf, Trem2, Trh, Trpa1, Trpm2, Trpm4, Trpm5, Ttn, Tunar, Tvp23b, Ube2q1, Ucn3, Ucp2, Uggt1, Unc13b,
Uqcc2, Uts2, Vamp8, Vegfc, Vgf, Vip, Vps13a, Vps35, Vsnl1, Wls, Zbed6, Zfp384

Gene set: GOBP_ESTABLISHMENT_OF_PROTEIN_LOCALIZATION_TO_EXTRACELLULAR_REGION
establishment of protein localization to extracellular region
Exact source: GO:0035592
